Organism: Xenopus tropicalis
Source: Gene Ontology annotations
Aspect: molecular function
Evidence codes: IBA biological aspect of ancestor; IEA electronic annotation

Genes annotated directly (2):
- sirt5 (sirtuin 5): enables, IEA
- sirt7 (sirtuin 7): enables, IBA

GO term: protein-glutaryllysine deglutarylase activity
Catalysis of the reaction: N(6)-glutaryl-L-lysyl-[protein] + NAD+ + H2O = 2''-O-glutaryl-ADP-D-ribose + nicotinamide + L-lysyl-[protein].
Identifier: GO:0061697
Parent terms: is a NAD-dependent protein lysine deacylase activity
